Organism: Danio rerio
Source: Alliance of Genome Resources disease annotations
Evidence codes: IEA electronic annotation

Associated genes (1):
- slc1a1 (solute carrier family 1 member 1): implicated via orthology, IEA based on SLC1A1 (Hsa)

Disease: schizophrenia 18
A schizophrenia that has material basis in a mutation of the SLC1A1 gene on chromosome 9p24.2.
Identifier: DOID:0070093
Synonyms: schizophrenia susceptibility 18; SCZD18
Parent terms: is a monogenic disease; is a schizophrenia
